LUZP4 (Homo sapiens): relations recorded in curated interaction databases

LUZP4 interacts with ABLIM1 (BioGRID) [PMID 25662211]; ACIN1 (BioGRID) [PMID 25662211]; ACTN1 (BioGRID) [PMID 25662211]; ACTN4 (BioGRID) [PMID 25662211]; AIF1L (BioGRID) [PMID 25662211]; ALYREF (BioGRID) [PMID 25662211]; AMOT (BioGRID) [PMID 25662211]; APPBP2 (IntAct/BioGRID) [PMID 25416956, 32296183]; ATF1 (BioGRID) [PMID 25662211]; BACH2 (IntAct/BioGRID) [PMID 32296183]; BANF1 (BioGRID) [PMID 25662211]; BCLAF1 (BioGRID) [PMID 25662211]; CALD1 (BioGRID) [PMID 25662211]; CALM1 (BioGRID) [PMID 25662211]; CALM2 (BioGRID) [PMID 25662211]; CALM3 (BioGRID) [PMID 25662211]; CCDC6 (IntAct/BioGRID) [PMID 32296183]; CFL2 (BioGRID) [PMID 25662211]; CHTOP (BioGRID) [PMID 25662211]; CLK2 (IntAct/BioGRID) [PMID 25416956, 32296183]; CORO1B (BioGRID) [PMID 25662211]; CSNK2A1 (BioGRID) [PMID 25662211]; CSRP2 (BioGRID) [PMID 25662211]; DDX1 (BioGRID) [PMID 25662211]; DDX21 (BioGRID) [PMID 25662211].
LUZP4 interacts with DDX39B (IntAct/BioGRID) [PMID 25662211, 32296183]; DDX5 (BioGRID) [PMID 25662211]; DVL3 (IntAct/BioGRID) [PMID 32296183]; EFHD1 (BioGRID) [PMID 25662211]; EIF4A3 (BioGRID) [PMID 25662211]; EMD (IntAct/BioGRID) [PMID 25416956, 25910212, 32296183]; ERH (BioGRID) [PMID 25662211]; FOS (IntAct/BioGRID) [PMID 25416956]; FOSL2 (IntAct/BioGRID) [PMID 25416956]; FUS (BioGRID) [PMID 25662211]; H1-3 (BioGRID) [PMID 25662211]; H2AC7 (BioGRID) [PMID 25662211]; H2BC3 (BioGRID) [PMID 25662211]; H2BC5 (BioGRID) [PMID 25662211]; H3-4 (BioGRID) [PMID 25662211]; H4C1 (BioGRID) [PMID 25662211]; H4C11 (BioGRID) [PMID 25662211]; H4C12 (BioGRID) [PMID 25662211]; H4C13 (BioGRID) [PMID 25662211]; H4C14 (BioGRID) [PMID 25662211]; H4C15 (BioGRID) [PMID 25662211]; H4C16 (BioGRID) [PMID 25662211]; H4C2 (BioGRID) [PMID 25662211]; H4C3 (BioGRID) [PMID 25662211]; H4C4 (BioGRID) [PMID 25662211].
LUZP4 interacts with H4C5 (BioGRID) [PMID 25662211]; H4C6 (BioGRID) [PMID 25662211]; H4C8 (BioGRID) [PMID 25662211]; H4C9 (BioGRID) [PMID 25662211]; HSF2BP (IntAct/BioGRID) [PMID 32296183]; KIAA1671 (BioGRID) [PMID 25662211]; KRTAP10-3 (BioGRID) [PMID 25416956]; KRTAP10-5 (IntAct/BioGRID) [PMID 25416956]; KRTAP10-8 (IntAct/BioGRID) [PMID 25416956]; KRTAP10-9 (IntAct/BioGRID) [PMID 25416956]; LIMA1 (BioGRID) [PMID 25662211]; LNX1 (IntAct/BioGRID) [PMID 32296183]; LUZP1 (BioGRID) [PMID 25662211]; MACROH2A1 (BioGRID) [PMID 25662211]; MAGOH (BioGRID) [PMID 25662211]; MORF4L2 (IntAct/BioGRID) [PMID 32296183]; NXF1 (BioGRID) [PMID 25662211]; NXF2 (BioGRID) [PMID 25662211]; NXF2B (BioGRID) [PMID 25662211]; PALM2AKAP2 (BioGRID) [PMID 25662211]; PAWR (BioGRID) [PMID 25662211]; PDLIM1 (BioGRID) [PMID 25662211]; PDLIM7 (BioGRID) [PMID 25662211]; PLS3 (BioGRID) [PMID 25662211]; PNN (BioGRID) [PMID 25662211].
LUZP4 interacts with POLDIP3 (BioGRID) [PMID 25662211]; PPP1CB (BioGRID) [PMID 25662211]; PPP1R12A (BioGRID) [PMID 25662211]; PPP1R18 (BioGRID) [PMID 25662211]; RBM8A (BioGRID) [PMID 25662211]; RBMX (BioGRID) [PMID 25662211]; RCOR3 (IntAct/BioGRID) [PMID 25416956]; RNPS1 (BioGRID) [PMID 25662211]; RPA1 (BioGRID) [PMID 25662211]; RPL22 (BioGRID) [PMID 25662211]; RPL24 (BioGRID) [PMID 25662211]; RPL26 (BioGRID) [PMID 25662211]; RPL27A (BioGRID) [PMID 25662211]; RPL35 (BioGRID) [PMID 25662211]; RPS13 (BioGRID) [PMID 25662211]; RPS15 (BioGRID) [PMID 25662211]; RPS7 (BioGRID) [PMID 25662211]; RPSA (BioGRID) [PMID 25662211]; SAP18 (BioGRID) [PMID 25662211]; SHKBP1 (BioGRID) [PMID 25662211]; SPECC1L (BioGRID) [PMID 25662211]; SRGAP2 (BioGRID) [PMID 25662211]; SRPK2 (IntAct/BioGRID) [PMID 25416956]; SRRM4 (IntAct/BioGRID) [PMID 32296183]; SRRT (BioGRID) [PMID 25662211].
LUZP4 interacts with SRSF1 (BioGRID) [PMID 25662211]; SRSF10 (BioGRID) [PMID 25662211]; SRSF6 (BioGRID) [PMID 25662211]; SRSF7 (BioGRID) [PMID 25662211]; STK38L (BioGRID) [PMID 25662211]; SVIL (BioGRID) [PMID 25662211]; THOC1 (BioGRID) [PMID 25662211]; THOC2 (BioGRID) [PMID 25662211]; THOC5 (BioGRID) [PMID 25662211]; THRAP3 (BioGRID) [PMID 25662211]; TJP1 (BioGRID) [PMID 25662211]; TJP2 (BioGRID) [PMID 25662211]; TLK1 (IntAct/BioGRID) [PMID 25416956]; TMOD2 (BioGRID) [PMID 25662211]; TNS2 (IntAct/BioGRID) [PMID 32296183].
LUZP4 is in a complex with ALYREF (IntAct) [PMID 14681455, 33191911]; CHTOP (IntAct) [PMID 14681455, 33191911]; DDX39A (IntAct) [PMID 14681455, 33191911]; DDX39B (IntAct) [PMID 14681455, 33191911]; ERH (IntAct) [PMID 14681455, 33191911]; FYTTD1 (IntAct) [PMID 14681455, 33191911]; NCBP3 (IntAct) [PMID 14681455, 33191911]; POLDIP3 (IntAct) [PMID 14681455, 33191911]; SARNP (IntAct) [PMID 14681455, 33191911]; THOC1 (IntAct) [PMID 14681455, 33191911]; THOC2 (IntAct) [PMID 14681455, 33191911]; THOC3 (IntAct) [PMID 14681455, 33191911]; THOC5 (IntAct) [PMID 14681455, 33191911]; THOC6 (IntAct) [PMID 14681455, 33191911]; THOC7 (IntAct) [PMID 14681455, 33191911]; ZC3H11A (IntAct) [PMID 14681455, 33191911].